Organism: Homo sapiens
Source: MSigDB 2026.2.Hs, GO biological process

Members (5):
- FAH (fumarylacetoacetate hydrolase)
- HPD (4-hydroxyphenylpyruvate dioxygenase)
- HGD (homogentisate 1,2-dioxygenase)
- IL4I1 (interleukin 4 induced 1)
- TAT (tyrosine aminotransferase)

Gene set: GOBP_L_TYROSINE_CATABOLIC_PROCESS
L-tyrosine catabolic process
Exact source: GO:0006572
